Organism: Homo sapiens
Source: Harmonizome dataset GeneRIF Biological Term Annotations
Set type: biological term
Association: gene-biological term associations from literature-supported statements describing functions of genes
Measurement: association by literature curation

Genes (31):
BGLAP, EDN1, DPT, CD40, LEP, BRCA1, COL15A1, PLOD2, PGK1, HEY1, GREM1, VDR, ALPL, IGF1, APOE, TNFSF11, CXCL12, IL6, IGFBP3, BRCA2, DKK1, CTSC, CCL2, TNFRSF11B, MTHFR,
CCR2, CA1, CCN5, PPARG, APOA1, SDF4

Gene set: osteopenia
Osteopenia refers to a reduction in bone mineral density (BMD) below normal peak BMD but not low enough to be classified as osteoporosis. According to the WHO, osteopenia is characterized by a value of BMD more than 1 standard deviation below the young adult mean, but less than 2 standard deviations below this value. (Human Phenotype Ontology, HP_0000938)
